ACTH-independent macronodular adrenal hyperplasia 1
Rattus norvegicus, Alliance of Genome Resources disease annotations

An ACTH-independent macronodular adrenal hyperplasia that has material basis in somatic mutation in the GNAS gene on chromosome 20q13.32.

Identifier: DOID:0111623
Synonyms: ACTH-independent adrenal Cushing syndrome, somatic; ACTH-independent Cushing syndrome; ACTH-independent macronodular adrenocortical hyperplasia; adrenal Cushing syndrome, due to AIMAH; adrenocorticotropic hormone-independent macronodular adrenal hyperplasia; AIMAH
Parent terms: is a ACTH-independent macronodular adrenal hyperplasia; is a Cushing Syndrome
Evidence codes: IEA electronic annotation

Associated genes (1):
- Gnas (GNAS complex locus): implicated via orthology, IEA based on GNAS (Hsa)
